microRNA set: retrograde vesicle-mediated transport Golgi to endoplasmic reticulum
Species: Mus musculus
Database: miEAA, miRPathDB GO Biological process mature

microRNAs (1):
mmu-miR-16-5p
